# PMC10571979__F8

Organism: Homo sapiens
Source: Harmonizome dataset PFOCR Pathway Figure Associations 2024
Set type: pathway
Association: protein-pathway associations extracted from figures in published literature
Measurement: association by literature curation

Norrin signals through DVL1 to stimulate barrier properties (Pathway Figure Optical Character Recognition, )

Genes (7):
CLDN5 CLDN3 DVL1 LRP6 TSPAN12 FZD4 LRP5

Study: PMC10571979
Link: https://pfocr.wikipathways.org/figures/PMC10571979__F8.html
